Crx
Mus musculus, miEAA, miRTarBase mature

microRNAs (7):
- mmu-miR-292a-5p
- mmu-miR-380-3p
- mmu-miR-33-5p
- mmu-miR-669g
- mmu-miR-290a-5p
- mmu-miR-3059-5p
- mmu-miR-1897-3p
